Organism: Homo sapiens
Source: GenCC gene-disease validity submissions

Genes (1):
- LMNA (lamin A/C): definitive (semidominant, Ambry Genetics); strong (autosomal dominant, Labcorp Genetics (formerly Invitae)) PMID:17377071 PMID:18551513; definitive (autosomal dominant, G2P)

Disease: Emery-Dreifuss muscular dystrophy 2, autosomal dominant
Identifier: MONDO:0021569
